Organism: Caenorhabditis elegans
Source: Gene Ontology annotations
Aspect: cellular component
Evidence codes: IDA direct assay

Genes annotated directly (2):
- par-6 (Partitioning defective protein 6): is active in, IDA PMID:9834192
- par-3 (PDZ domain-containing protein;Partitioning defective protein 3): is active in, IDA PMID:9834192

Further genes annotated to more specific terms (24):
- gpb-2 (Guanine nucleotide-binding protein subunit beta-2)
- gpa-13 (Guanine nucleotide-binding protein alpha-13 subunit)
- gpa-15 (Guanine nucleotide-binding protein alpha-15 subunit)
- gpc-1 (Guanine nucleotide-binding protein subunit gamma)
- gpa-8 (Guanine nucleotide-binding protein alpha-8 subunit)
- gpa-17 (G Protein, Alpha subunit)
- gpa-7 (Guanine nucleotide-binding protein alpha-7 subunit)
- gpa-14 (Guanine nucleotide-binding protein alpha-14 subunit)
- gpa-18 (G Protein, Alpha subunit)
- gpa-5 (Guanine nucleotide-binding protein alpha-5 subunit)
- gpa-11 (Guanine nucleotide-binding protein alpha-11 subunit)
- gpa-4 (Guanine nucleotide-binding protein alpha-4 subunit)
- gpb-1 (Guanine nucleotide-binding protein subunit beta-1;WD_REPEATS_REGION domain-containing protein)
- gpc-2 (G protein gamma domain-containing protein)
- gpa-12 (Guanine nucleotide-binding protein alpha-12 subunit)
- gpa-6 (Guanine nucleotide-binding protein alpha-6 subunit)
- gsa-1 (Guanine nucleotide-binding protein G(s) subunit alpha)
- gpa-16 (Guanine nucleotide-binding protein alpha-16 subunit)
- goa-1 (Guanine nucleotide-binding protein G(o) subunit alpha)
- gpa-2 (Guanine nucleotide-binding protein alpha-2 subunit)
- gpa-10 (Guanine nucleotide-binding protein alpha-10 subunit)
- odr-3 (Guanine nucleotide-binding protein alpha-17 subunit)
- gpa-3 (Guanine nucleotide-binding protein alpha-3 subunit)
- gpa-1 (Guanine nucleotide-binding protein alpha-1 subunit)

GO term: extrinsic component of cytoplasmic side of plasma membrane
The component of a plasma membrane consisting of gene products and protein complexes that are loosely bound to its cytoplasmic surface, but not integrated into the hydrophobic region.
Identifier: GO:0031234
Synonyms: extrinsic to internal leaflet of plasma membrane; extrinsic to internal side of plasma membrane
Parent terms: is a extrinsic component of plasma membrane; part of cytoplasmic side of plasma membrane
Child terms with annotated genes: heterotrimeric G-protein complex (24)
